Organism: Danio rerio
Source: miRecords validated targets

Validated targets (1):
- rhoaa (ras homolog gene family, member Aa): PMID 21447094

microRNA: dre-miR-133b
